Cell type: periductal fibroblast, liver
Species: Homo sapiens
Database: Human Reference Atlas ASCT+B tables
Located in: bile duct
Organ: liver

Gene markers (3):
CD34, Thy-1 cell surface antigen, collagen type I alpha 1 chain
